GO term: actin filament organization
Species: Rattus norvegicus
Database: Gene Ontology annotations
Description: A process that is carried out at the cellular level which results in the assembly, arrangement of constituent parts, or disassembly of cytoskeletal structures comprising actin filaments. Includes processes that control the spatial distribution of actin filaments, such as organizing filaments into meshworks, bundles, or other structures, as by cross-linking.
Identifier: GO:0007015
Synonyms: actin filament organisation
Parent terms: is a supramolecular fiber organization; part of actin cytoskeleton organization
Child terms with annotated genes: actin polymerization or depolymerization (53); skeletal muscle thin filament assembly (6); actin nucleation (26); actin filament network formation (14); actin crosslink formation (13); actin filament bundle organization (77); cardiac muscle thin filament assembly (2); actin filament branching (2); actomyosin contractile ring assembly actin filament organization (4)
Aspect: biological process
Evidence codes: IBA biological aspect of ancestor; IDA direct assay; IEA electronic annotation; IMP mutant phenotype; ISO sequence orthology; ISS sequence or structural similarity; NAS non-traceable author statement; TAS traceable author statement

Genes annotated directly (27):
- Avil (advillin): involved in, ISS; IEA; ISO
- Espn (espin): involved in, NAS PMID:8799813
- Arhgef2 (Rho/Rac guanine nucleotide exchange factor 2): acts upstream of or within, ISO | involved in, ISS; IBA; ISO
- Myo1b (myosin Ib): involved in, IBA; IEA; ISO
- Ccl11 (C-C motif chemokine ligand 11): involved in, IDA PMID:12413953
- Ptk2b (protein tyrosine kinase 2 beta): involved in, IMP PMID:17127746
- Rhof (ras homolog family member F, filopodia associated): involved in, IBA; IEA; ISO
- Trpv4 (transient receptor potential cation channel, subfamily V, member 4): involved in, IDA PMID:20657843; IBA; ISO
- Setd3 (SET domain containing 3, actin N3(tau)-histidine methyltransferase): involved in, IDA PMID:30526847; IEA; ISO
- Rhod (ras homolog family member D): involved in, IBA; IEA
- Tmod2 (tropomodulin 2): involved in, TAS PMID:8886980; IBA
- Nck2 (NCK adaptor protein 2): acts upstream of or within, ISO | involved in, IEA
- Xirp1 (xin actin-binding repeat containing 1): involved in, IBA; ISO
- Cdc42 (cell division cycle 42): involved in, IMP PMID:21763307; ISS; IBA; ISO
- Nck1 (NCK adaptor protein 1): acts upstream of or within, ISO | involved in, IEA
- Pof1b (POF1B, actin binding protein): involved in, IBA; IEA; ISO
- Cfl1 (cofilin 1): acts upstream of or within, ISO | involved in, ISS; ISO
- Ermn (ermin): acts upstream of or within, ISO | involved in, IEA; IBA; ISO
- Marcks (myristoylated alanine rich protein kinase C substrate): involved in, IMP PMID:16987960; IBA
- Arf1 (ARF GTPase 1): involved in, IMP PMID:23889934
- Arhgap17 (Rho GTPase activating protein 17): acts upstream of or within, IDA PMID:10967100
- Rac1 (Rac family small GTPase 1): involved in, IMP PMID:12413953; ISS; IBA; ISO
- Dbn1 (drebrin 1): acts upstream of or within, ISO | involved in, ISS
- Cd2ap (CD2-associated protein): involved in, ISS; IBA; ISO
- Crhr2 (corticotropin releasing hormone receptor 2): involved in, IMP PMID:17194738
- Coro7 (coronin 7): acts upstream of or within, ISO | involved in, IBA; IEA
- Myo1f (myosin IF): involved in, IBA; ISO

Genes annotated directly: involved in, IBA (55):
Rhobtb1, Fhod1, Arhgap36, ENSRNOG00000066330, Myo5a, Rhog, Lmod2, Coro6, Ppp1r9a, Lmod3, Coro2b, Rhob, Trpv3, Samd14, Shroom2, Cap2, Myo5c, Xirp2, Tpm1, Elmo3, Myo1a, Rhoh, Myo1h, Myo19, Myo1c,
Rnd3, Sh3kbp1, Myo15a, Myh11, Actc1, Tagln2, Rhov, Myo1d, Coro2a, Tpm4, Cnn1, Tmod1, Myo1e, Rhoq, Tmod4, Rhou, Fhod3, Marcksl1, Tpm2, Hip1r, Myo7b, Tagln3, Cnn3, Tpm3, Cap1,
Rac3, Myo5b, Myo1g, Lmod1, Coro1b

Genes annotated directly: involved in, IEA (19):
Cd200r1l, Evl, LOC120094392, Tmsb10l2, Wasl, Tmsb10, Fscn1, Tmsb4x, Tmsb15b2, Fscn2, LOC120095326, Pacsin1, Brk1, Tmsb15a, Kptn, Fscn3, AABR07029741.3, Tmsb4xl2, Was

Genes annotated directly: involved in, ISO (17):
Capza3, Arhgap12, Dsg3, Inppl1, Plec, Cgnl1, Gsn, Rnd1, Actn1, Ooep, Zbed3, Mad2l2, Enah, Tle6, Nlrp5, Aqp2, Kash5

Genes annotated directly: involved in, IEA; ISO (4):
- Rac2 (Rac family small GTPase 2)
- Hcls1 (hematopoietic cell specific Lyn substrate 1)
- Whamm (WASP homolog associated with actin, golgi membranes and microtubules)
- Arhgap25 (Rho GTPase activating protein 25)

Genes annotated directly: acts upstream of or within, ISO (17):
- Abl2 (ABL proto-oncogene 2, non-receptor tyrosine kinase)
- Bcl2 (BCL2, apoptosis regulator)
- Cav3 (caveolin 3)
- Cfl2 (cofilin 2)
- Clrn1 (clarin 1)
- Cryaa (crystallin, alpha A)
- Diaph3 (diaphanous-related formin 3)
- Fat1 (FAT atypical cadherin 1)
- Gdpd2 (glycerophosphodiester phosphodiesterase domain containing 2)
- Hdac6 (histone deacetylase 6)
- Mtss1 (MTSS I-BAR domain containing 1)
- Palm2akap2 (PALM2 and AKAP2 fusion)
- Pcdh15 (protocadherin related 15)
- Pdlim3 (PDZ and LIM domain 3)
- Prkci (protein kinase C, iota)
- Sirpa (signal-regulatory protein alpha)
- Srf (serum response factor)

Genes annotated directly: involved in, ISS; ISO (6):
Bcar1, Dlg1, Emp2, Khdc3, Rufy3, Sh3bp1

Genes annotated directly: acts upstream of or within, ISO | involved in, IBA (4):
- Arhgap6 (Rho GTPase activating protein 6)
- Coro1a (coronin 1A)
- Ppp1r9b (protein phosphatase 1, regulatory subunit 9B)
- Shroom4 (shroom family member 4)

Further genes annotated to more specific terms (124):
- Abl1 (ABL proto-oncogene 1, non-receptor tyrosine kinase)
- Acta1 (actin, alpha 1, skeletal muscle)
- Actn4 (actinin alpha 4)
- Actr2 (actin related protein 2)
- Actr3 (actin related protein 3)
- Add1 (adducin 1)
- Add2 (adducin 2)
- Aif1 (allograft inflammatory factor 1)
- Aif1l (allograft inflammatory factor 1-like)
- Arpc1a (actin related protein 2/3 complex, subunit 1A)
- Arpc1b (actin related protein 2/3 complex, subunit 1B)
- Arpc2 (actin related protein 2/3 complex, subunit 2)
- Arpc3 (actin related protein 2/3 complex, subunit 3)
- Arpc4 (actin related protein 2/3 complex, subunit 4)
- Arpc5 (actin related protein 2/3 complex, subunit 5)
- Arpc5l (actin related protein 2/3 complex, subunit 5-like)
- Arpin (actin-related protein 2/3 complex inhibitor)
- Arrb1 (arrestin, beta 1)
- Baiap2 (BAR/IMD domain containing adaptor protein 2)
- Baiap2l1 (BAR/IMD domain containing adaptor protein 2 like 1)
- Bloc1s6 (biogenesis of lysosomal organelles complex 1 subunit 6)
- Cald1 (caldesmon 1)
- Capg (capping actin protein, gelsolin like)
- Capzb (capping actin protein of muscle Z-line subunit beta)
- Carmil1 (capping protein regulator and myosin 1 linker 1)
- Carmil2 (capping protein regulator and myosin 1 linker 2)
- Catip (ciliogenesis associated TTC17 interacting protein)
- Clmp (CXADR like cell adhesion molecule)
- Cnp (2',3'-cyclic nucleotide 3' phosphodiesterase)
- Cobl (cordon-bleu WH2 repeat protein)
- Cul3 (cullin 3)
- Diaph1 (diaphanous-related formin 1)
- Diaph2 (diaphanous-related formin 2)
- Dmtn (dematin actin binding protein)
- Dnm2 (dynamin 2)
- Dpysl3 (dihydropyrimidinase-like 3)
- Dstl1 (dystonin like 1)
- Dstn (destrin, actin depolymerizing factor)
- Eef1a1 (eukaryotic translation elongation factor 1 alpha 1)
- Efhd2 (EF-hand domain family, member D2)
- Eln (elastin)
- Eps8 (EGFR pathway substrate 8, signaling adaptor)
- Espnl (espin-like)
- Ezr (ezrin)
- Fam107a (family with sequence similarity 107, member A)
- Fam171a1 (family with sequence similarity 171, member A1)
- Fhdc1 (FH2 domain containing 1)
- Flii (FLII, actin remodeling protein)
- Flna (filamin A)
- Fmn1 (formin 1)
- Fmn2 (formin 2)
- Gas2l2 (growth arrest-specific 2 like 2)
- Gas2l3 (growth arrest-specific 2 like 3)
- Gas7 (growth arrest specific 7)
- Ghrl (ghrelin and obestatin prepropeptide)
- Ghsr (growth hormone secretagogue receptor)
- Gulp1 (GULP PTB domain containing engulfment adaptor 1)
- Hsp90b1 (heat shock protein 90 beta family member 1)
- Ilk (integrin-linked kinase)
- Inf2 (inverted formin 2)
- Iqgap2 (IQ motif containing GTPase activating protein 2)
- Iqgap3 (IQ motif containing GTPase activating protein 3)
- Itgb5 (integrin subunit beta 5)
- Jmy (junction mediating and regulatory protein, p53 cofactor)
- Kctd13 (potassium channel tetramerization domain containing 13)
- Lcp1 (lymphocyte cytosolic protein 1)
- Lima1 (LIM domain and actin binding 1)
- Limd2 (LIM domain containing 2)
- Lims1 (LIM zinc finger domain containing 1)
- Luzp1 (leucine zipper protein 1)
- Magel2 (MAGE family member L2)
- Mical1 (microtubule associated monooxygenase, calponin and LIM domain containing 1)
- Mical2 (microtubule associated monooxygenase, calponin and LIM domain containing 2)
- Mical3 (microtubule associated monooxygenase, calponin and LIM domain containing 3)
- Micall2 (MICAL-like 2)
- Msrb1 (methionine sulfoxide reductase B1)
- Msrb2 (methionine sulfoxide reductase B2)
- Myh10 (myosin heavy chain 10)
- Myh9 (myosin, heavy chain 9)
- Myl9 (myosin light chain 9)
- Nebl (nebulette)
- Nrap (nebulin-related anchoring protein)
- Parva (parvin, alpha)
- Pawr (pro-apoptotic WT1 regulator)
- Pdlim1 (PDZ and LIM domain 1)
- Pdxp (pyridoxal phosphatase)
- Pfn1 (profilin 1)
- Phactr1 (phosphatase and actin regulator 1)
- Pls1 (plastin 1)
- Pls3 (plastin 3)
- Prox1 (prospero homeobox 1)
- Rflna (refilin A)
- Rflnb (refilin B)
- Rhoa (ras homolog family member A)
- Scin (scinderin)
- Shroom1 (shroom family member 1)
- Shtn1 (shootin 1)
- Sorbs1 (sorbin and SH3 domain containing 1)
- Spag6l (sperm associated antigen 6-like)
- Spatc1l (spermatogenesis and centriole associated 1-like)
- Spire1 (spire-type actin nucleation factor 1)
- Spire2 (spire-type actin nucleation factor 2)
- Src (SRC proto-oncogene, non-receptor tyrosine kinase)
- Svil (supervillin)
- Swap70 (switching B-cell complex subunit SWAP70)
- Tcap (titin-cap)
- Tnfaip1 (TNF alpha induced protein 1)
- Tnnt2 (troponin T2, cardiac type)
- Trim27 (tripartite motif-containing 27)
- Triobp (TRIO and F-actin binding protein)
- Ttc17 (tetratricopeptide repeat domain 17)
- Ttn (titin)
- Twf1 (twinfilin actin-binding protein 1)
- Ush1c (USH1 protein network component harmonin)
- Vasp (vasodilator-stimulated phosphoprotein)
- Vil1 (villin 1)
- Vill (villin-like)
- Washc1 (WASH complex subunit 1)
- Washc3 (WASH complex subunit 3)
- Washc5 (WASH complex subunit 5)
- Wdr1 (WD repeat domain 1)
- Wipf3 (WAS/WASL interacting protein family, member 3)
- Zeb2 (zinc finger E-box binding homeobox 2)
- Zyx (zyxin)
